# Prion disease pathway

Organism: Homo sapiens
Source: Harmonizome dataset WikiPathways Pathways 2024
Set type: pathway
Association: protein-pathway associations from curated pathways
Measurement: association by literature curation

Genes (32):
- SMC3 (structural maintenance of chromosomes 3)
- MEF2C (myocyte enhancer factor 2C)
- PTK2 (protein tyrosine kinase 2)
- MAPK1 (mitogen-activated protein kinase 1)
- CHD2 (chromodomain helicase DNA binding protein 2)
- FYN (FYN proto-oncogene, Src family tyrosine kinase)
- ELK1 (ETS transcription factor ELK1)
- FGFR1 (fibroblast growth factor receptor 1)
- IRF4 (interferon regulatory factor 4)
- RAD21 (RAD21 cohesin complex component)
- BATF (basic leucine zipper ATF-like transcription factor)
- PDIA3 (protein disulfide isomerase family A member 3)
- HSPA5 (heat shock protein family A (Hsp70) member 5)
- MAPK3 (mitogen-activated protein kinase 3)
- CREB1 (cAMP responsive element binding protein 1)
- NFKB1 (nuclear factor kappa B subunit 1)
- PRNP (prion protein (Kanno blood group))
- POU2F2 (POU class 2 homeobox 2)
- PAX5 (paired box 5)
- EP300 (EP300 lysine acetyltransferase)
- BCL11A (BCL11 transcription factor A)
- CASP3 (caspase 3)
- RXRA (retinoid X receptor alpha)
- TBP (TATA-box binding protein)
- RFX5 (regulatory factor X5)
- NCAM1 (neural cell adhesion molecule 1)
- BCL2 (BCL2 apoptosis regulator)
- SPI1 (Spi-1 proto-oncogene)
- CTCF (CCCTC-binding factor)
- EBF1 (EBF transcription factor 1)
- STAT3 (signal transducer and activator of transcription 3)
- HSP90B1 (heat shock protein 90 beta family member 1)

Link: https://www.wikipathways.org/pathways/WP3995.html
